Organism: Homo sapiens
Source: TransmiR v3, ChIP-seq

Level 1: binding at a predicted promoter (7):
hsa-mir-10396b, hsa-mir-10401, hsa-mir-3648-1, hsa-mir-6724-1, hsa-mir-6724-2, hsa-mir-6724-3, hsa-mir-6724-4

Transcription factor: PABPC1 (poly(A) binding protein cytoplasmic 1)
